Organism: Homo sapiens
Source: Harmonizome dataset DGIdb Drug Targets 2026
Set type: drug
Association: protein-drug associations by data aggregation and curation
Measurement: association by data aggregation

Genes (16):
- CYP8B1 (cytochrome P450 family 8 subfamily B member 1)
- CYP3A7 (cytochrome P450 family 3 subfamily A member 7)
- TRPV5 (transient receptor potential cation channel subfamily V member 5)
- TRPM2 (transient receptor potential cation channel subfamily M member 2)
- HSP90AA1 (heat shock protein 90 alpha family class A member 1)
- ABCB1 (ATP binding cassette subfamily B member 1)
- BAZ2B (bromodomain adjacent to zinc finger domain 2B)
- GMNN (geminin DNA replication inhibitor)
- IDH1 (isocitrate dehydrogenase (NADP(+)) 1)
- CYP2C9 (cytochrome P450 family 2 subfamily C member 9)
- KDM4A (lysine demethylase 4A)
- CYP3A4 (cytochrome P450 family 3 subfamily A member 4)
- CYP2C19 (cytochrome P450 family 2 subfamily C member 19)
- VDR (vitamin D receptor)
- CYP1A2 (cytochrome P450 family 1 subfamily A member 2)
- CYP2D6 (cytochrome P450 family 2 subfamily D member 6 (gene/pseudogene))

Gene set: MICONAZOLE NITRATE
Link: https://dgidb.org/results?searchType=drug&searchTerms=MICONAZOLE NITRATE
